# Myeloid-derived suppressor cell, Undefined

Organism: Homo sapiens
Source: CellMarker 2.0
Tissue: Undefined
Condition: normal

Marker genes (6):
- CD33 (CD33 molecule): company (PMID )
- CEACAM8 (CEA cell adhesion molecule 8): reported as CD66b; company (PMID )
- FLT1 (fms related receptor tyrosine kinase 1): reported as VEGFR-1; company (PMID )
- FUT4 (fucosyltransferase 4): reported as CD15; company (PMID )
- IL4R (interleukin 4 receptor): reported as CD124; company (PMID )
- ITGAM (integrin subunit alpha M): company (PMID )

Cell Ontology: CL:0000889
